# NONHSAG011781

Organism: Homo sapiens
Source: miEAA, NPInter mature

microRNAs (5):
hsa-miR-133b, hsa-miR-33a-3p, hsa-miR-33b-3p, hsa-miR-542-3p, hsa-miR-665
